Organism: Rattus norvegicus
Source: Rat Genome Database disease ontology annotations
Evidence codes: ISO sequence orthology

Genes annotated directly (2):
- Gli2 (GLI family zinc finger 2): ISO from CTD PMID:27585885
- Shh (sonic hedgehog signaling molecule): ISO from CTD PMID:27585885

Disease: Thakker-Donnai Syndrome
Identifier: DOID:9000671
Synonyms: Dysmorphic facial features and multiple structural abnormalities; Dysmorphism multiple structural anomalies; Facial Dysmorphism with Multiple Malformations
Parent terms: is a syndrome; is a muscular atrophy; is a Facies; is a Multiple Abnormalities; is a Craniofacial Abnormalities
